# PMC2694412__F6

Organism: Homo sapiens
Source: Harmonizome dataset PFOCR Pathway Figure Associations 2023
Set type: pathway

Somatic mutations affect key pathways in lung adenocarcinoma (Pathway Figure Optical Character Recognition, )

Genes (15):
- APC (APC regulator of Wnt signaling pathway)
- ATM (ATM serine/threonine kinase)
- CDKN2A (cyclin dependent kinase inhibitor 2A)
- CTNNB1 (catenin beta 1)
- EGFR (epidermal growth factor receptor)
- INSR (insulin receptor)
- MDM2 (MDM2 proto-oncogene)
- MTOR (mechanistic target of rapamycin kinase)
- NF1 (neurofibromin 1)
- PTEN (phosphatase and tensin homolog)
- RB1 (RB transcriptional corepressor 1)
- STK11 (serine/threonine kinase 11)
- TP53 (tumor protein p53)
- TSC1 (TSC complex subunit 1)
- TSC2 (TSC complex subunit 2)

Study: PMC2694412
Link: https://pfocr.wikipathways.org/figures/PMC2694412__F6.html
